# Pantothenate kinase-associated neurodegeneration

Organism: Homo sapiens
Source: Enrichr library Rare Diseases GeneRIF ARCHS4 Predictions
Set type: genes associated with a disease
Resource: https://www.ncbi.nlm.nih.gov/gene/about-generif

Genes (200):
ABCA7 ABCD1 ABHD17A ABTB1 ACADVL ACBD4 ACP2 ACP5 AD000091.3 AKAP8L AKT1S1 ALDH4A1 AMDHD2 ANAPC2 AP5Z1 APOC1 ARAP1 ARFGAP1 ARHGAP4 ARHGEF18 ARPC1B ARRB2 ARRDC1 ARSA ASPSCR1
ATG2A ATP13A1 AUP1 B3GAT3 BCL3 CAPG CCM2 CD14 CD68 CDC34 CDC37 CEBPB CLASRP CLCN7 CLIC1 CORO1B CORO7 CRTC2 CSK CTDSP1 CTSD CTSZ CYBA CYP27A1 CYTH4
DBNL DCAF15 DENND4B DNM2 DPP7 DUS1L EFHD2 EGLN2 EML3 ENGASE FAM174C FASTK FBXW5 FCGRT FERMT3 FLOT1 FURIN GAA GAK GET4 GHDC GM2A GPR108 GPSM3 GPX1
GRAMD1A GRINA GRK6 GRN GUK1 HDAC10 HGS HLA-A HPS1 IFI30 IKBKG INO80E IRF3 LAMP1 LAPTM5 LMF2 LRCH4 LRRC74BNL MAN2B1 MAN2C1 MAP2K2 MAP3K11 MCRIP2 MED15 MED25
MERTK MGAT1 MGRN1 MMP23A MMP23B MOB3C MOGS MRPL38 MST1 MYO9B NADK NAGLU NDOR1 NINJ1 NOP53 NPL NR1H2 NR1H3 NUCB1 OAZ1 OGFR OSCAR PARP10 PCYT2 PKN1
PLEKHM2 PLEKHO2 PMM1 PNPLA6 POLD4 POLR2E POR PPM1M PPP1R12C PPP6R2 PSAP RAB5C RHBDF2 RHOG RHOT2 RILP RNF166 RNH1 RP11-543B16.2 RUSF1 RXRA SBNO2 SDF4 SELENOO SH2B1
SH3BP1 SIPA1 SKIC2 SLC15A3 SLC25A6P2 SLC26A1 SLC38A10 SLC49A3 SLC66A2 SLC8B1 SNRNP70 SPATA2L SPI1 STAT5A STAT6 STK11 STK40 STX5 STXBP2 SUN2 TAF1C TBC1D10C TBC1D17 TCIRG1 TGFB1
TMBIM1 TMC6 TMEM250 TMEM259 TNFRSF14 TNFRSF1A TOM1 TRABD TRAPPC14 TSC22D4 TSPO TWF2 TYK2 TYMP TYROBP UNC13D UNC93B1 USF2 WAS WASH2P WBP2 WDR81 XAB2 YPEL3 ZNF865
